Organism: Homo sapiens
Source: Probes & Drugs

Targets (9):
- KDM4E (lysine demethylase 4E): biochemical pActivity 4.5
- HSD17B10 (hydroxysteroid 17-beta dehydrogenase 10): biochemical pActivity 4.65
- GAA (alpha glucosidase): biochemical pActivity 4.47
- CASP7 (caspase 7): biochemical pActivity 5.3
- CASP1 (caspase 1): biochemical pActivity 5.2
- ALDH1A1 (aldehyde dehydrogenase 1 family member A1): biochemical pActivity 4.5
- LEF: biochemical pActivity 5.5
- HPGD (15-hydroxyprostaglandin dehydrogenase): biochemical pActivity 4.5
- GLA (galactosidase alpha): biochemical pActivity 4.45

Compound: WAY-311808
